forebrain radial glial cell differentiation (GO:0021861)
Mus musculus, miEAA, GO Annotations indirect mature

microRNAs (22):
mmu-miR-23b-3p mmu-miR-30e-5p mmu-miR-7b-5p mmu-miR-26b-5p mmu-miR-26a-5p mmu-miR-1264-3p mmu-miR-149-5p mmu-miR-155-5p mmu-miR-133a-3p mmu-miR-301b-3p mmu-miR-3963 mmu-miR-31-5p mmu-miR-124-3p mmu-miR-19a-3p mmu-miR-146a-5p mmu-miR-183-5p mmu-miR-219a-5p mmu-miR-1a-3p mmu-miR-24-3p mmu-miR-449a-5p mmu-miR-9-5p mmu-miR-687
